# [2Fe-2S] cluster assembly

Organism: Macaca mulatta
Source: Gene Ontology annotations
Aspect: biological process
Evidence codes: IBA biological aspect of ancestor; IEA electronic annotation

The incorporation of two iron atoms and two sulfur atoms into an iron-sulfur cluster.

Genes annotated directly (3):
- GLRX3 (glutaredoxin 3): involved in, IBA; IEA
- GLRX5 (glutaredoxin 5): involved in, IBA; IEA
- HSCB (HscB mitochondrial iron-sulfur cluster cochaperone): involved in, IBA; IEA

Genes annotated directly: involved in, IEA (4):
FXN NFS1 FDX2 ISCU

Identifier: GO:0044571
Synonyms: 2Fe-2S cluster assembly
Parent terms: is a iron-sulfur cluster assembly
